# SKOR2 (SKI family transcriptional corepressor 2)

Organism: Homo sapiens
Source: ChEA3 tissue library, circulatory
Content: genes co-expressed with the factor in samples of this tissue

Co-expressed genes (300):
ZFHX3, POU3F3, HS3ST4, ZIC5, HOXC12, SP8, SSXP10, GSG1L, POU3F2, STUM, AP004289.2, FEZF2, TSPAN7, FOXB2, RP11-193I22.2, GAPDHP55, RP11-578F21.13, SRMP2, AC019070.1, ONECUT2, PCDH7, RP11-792A8.3, CSPG4, RP11-532F6.2, BNIP3P42,
CXXC4, RP11-479F13.1, KRT18P62, KRT8P4, RP4-814D15.1, RP11-177N22.2, RP11-767L7.1, CHCHD4P5, RP11-345I18.4, BNIP3P40, RP11-162A12.3, RP11-357J22.1, GHRL, MAB21L2, CTD-3018O17.6, CRHR2, ACAN, TPMTP2, KNOP1P2, EIF4A1P8, RP1-102G20.4, HSPE1P27, CTD-2375G15.1, AC004945.1, TSEN15P2,
AF011889.5, SMIM5, RAD51AP1P1, CA9, SUCNR1, GAPDHP42, GCNT1P3, RP11-115P21.1, TAS2R3, CDHR5, CIAO2AP1, SOX1, NTS, MTATP6P19, AC104651.3, ZNF460, REC114, RP11-316K19.3, RP11-211A18.2, SMG1P2, EPGN, RP11-15J10.9, PKD1, KCNIP1, GMCL1P2,
DBX1, OR10J4, ADCY8, GNG10P1, RP11-723O4.6, GPR21, MEMO1P4, RP11-27M5.1, AC231657.1, UBE2D3P2, SFR1P2, CTD-2542C24.3, TEX101, RP11-756D7.1, CRYBA1, RP11-632K21.7, AC009274.6, ENPP7P6, RSU1P2, CPNE4, AP000949.1, FDPSP4, ENSAP2, XXBAC-B33L19.15, THADA,
TRPM5, DDX18P5, BLID, CEP192, RP11-116K4.1, PNPLA5, ARGFX, CTD-2015B23.2, DCAF4L2, BNIP3P25, RP11-176H8.1, CTD-2547E10.6, RP11-491H9.3, EEF1E1-BLOC1S5, OGFOD1P1, SIAE, PRAMENP, MGAT4EP, WDR7, DIP2C, REPS2, RP11-325E14.5, FAM204CP, CSPG4P11, KIF25,
ITPR1, P2RX6, AGRP, SLC13A4, FRG2C, TRPS1, DOCK5, HINT3, LLPHP2, RP11-2J18.1, RP11-328C8.2, CPNE6, DLEC1P1, RP11-5N19.3, SPG11, AC006994.1, MTCO1P42, PTGER4P3, USP17L7, RP11-272L13.4, NBEA, CYP4A22, SNAI3, RP11-613M10.8, VPS8,
HEMK1, NEK4, SUMO2P14, VENTXP6, KRT17P8, RBSN, RP11-100G15.12, DDX3P2, SYDE2, ZBTB32, KRT18P60, ADCY9, RP11-974F13.5, OGDH, RP11-403P17.5, ARGFXP2, TEP1, RP11-152F13.13, RP11-561N12.8, RP11-486G15.1, C1QTNF9, NOVA2, SNRPCP4, CTD-2324A24.2, ZNF805,
H2AC8, PDHA1P1, ITPRID1, RP11-93M12.1, H3C12, RP11-497H16.8, RP11-301M17.2, CLDN20, SOCS7, FRAS1, SAMD11P1, RP11-74D7.1, RP11-472I20.6, AC005154.8, CACNA1H, OR1F2P, CTD-2540L5.9, RP11-208G20.3, ARMC9, H1-1, CTC-398G3.6, CTB-20D2.1, LRRC37A15P, RP11-346C16.2, TFAP2B,
ZNF264, KLF15, HIGD1C, ZNF808, RNF207, RP11-506H20.2, PRDX3P4, RP11-631M6.3, H2BC7, RP11-460G11.2, MICAL3, RP11-373N22.4, H4C9, ADCY6, RP11-17E4.1, H2AC15, KRT8P46, INSL6, HMGN2P38, RP11-49I11.3, RP11-397P13.7, ITGB8, IFNA1, IGLV2-8, RP11-192M23.1,
H4C6, RP11-167N24.3, IP6K3, LRFN5, SLC34A3, RPL26P9, MTRNR2L6, TBCK, RP5-1041C10.3, CH17-472G23.4, RP4-700A9.1, KCNMA1, NBAS, ARHGEF10L, ELOA3P, RP11-340C20.3, TENM4, RP11-293B7.1, TRPM7, PRDM16, BCAS3, APELA, ARGFXP1, BIRC6, H1-3,
CHRNB2, LARP7P4, MAP3K5, TANGO2, NF1, MKRN5P, TPRKBP2, NOX5, AF121897.4, CAMK2A, RP11-465I4.3, CEACAMP4, EDRF1, OR52H1, DOCK7, DMXL1, RP11-797J4.1, RP11-728K20.1, LRP1, RP11-701H24.9, H2AC4, RPL7P49, NBEAL1, H1-5, PRR13P1,
KRT18P12, SPATA31F1, RP11-452D2.2, EDDM3CP, CTA-313A17.5, GOLGA3, ALDH6A1, RPL7P30, RP11-69H7.2, ARL10, RP11-1J11.1, RPL18P10, MSS51, ANKRD30BL, KCNH2, ALMS1, H2AC21, C8orf74, RP11-673D15.7, RGPD5, FITM2, RAD51B, COX7A2P1, TPTE2P5, INVS
